Organism: Homo sapiens
Source: miEAA, NPInter mature

microRNAs (30):
hsa-miR-301b-3p, hsa-miR-106b-3p, hsa-miR-130b-3p, hsa-miR-106a-3p, hsa-miR-519d-3p, hsa-miR-339-5p, hsa-miR-520e-3p, hsa-miR-302b-3p, hsa-miR-5590-3p, hsa-miR-302d-3p, hsa-miR-526b-3p, hsa-miR-193b-3p, hsa-miR-93-3p, hsa-miR-372-3p, hsa-miR-4295, hsa-miR-302a-3p, hsa-miR-454-3p, hsa-miR-302e, hsa-miR-130a-3p, hsa-miR-520b-3p, hsa-miR-134-5p, hsa-miR-20b-3p, hsa-miR-520c-3p, hsa-miR-3184-3p, hsa-miR-301a-3p,
hsa-miR-423-5p, hsa-miR-3666, hsa-miR-520a-5p, hsa-miR-520d-5p, hsa-miR-373-3p

microRNA set: PLD2
